WT1-AS (Homo sapiens): relations recorded in curated interaction databases

WT1-AS interacts with KRT40 (IntAct/BioGRID) [PMID 25416956]; KRTAP10-5 (IntAct/BioGRID) [PMID 25416956]; KRTAP10-8 (IntAct/BioGRID) [PMID 25416956]; KRTAP10-9 (IntAct/BioGRID) [PMID 25416956]; LRRK2 (IntAct/BioGRID) [PMID 29513927]; LZTS2 (IntAct/BioGRID) [PMID 25416956]; MID2 (IntAct/BioGRID) [PMID 25416956]; NOTCH2NLA (IntAct/BioGRID) [PMID 25416956]; PNMA1 (IntAct/BioGRID) [PMID 25416956]; TMCC2 (IntAct/BioGRID) [PMID 25416956]; TRIM27 (IntAct/BioGRID) [PMID 25416956]; TRIP6 (IntAct/BioGRID) [PMID 25416956].